Organism: Danio rerio
Source: FishEnrichr library Phenotype GeneRIF
Set type: genes linked to the term through PubMed papers that mention both

Genes (10):
- snap25a (synaptosome associated protein 25a)
- psen1 (presenilin 1)
- il4 (interleukin 4)
- ndrg4 (NDRG family member 4)
- slc1a2b (solute carrier family 1 member 2b)
- nsfa (N-ethylmaleimide-sensitive factor a)
- stat6 (signal transducer and activator of transcription 6, interleukin-4 induced)
- rapsn (receptor-associated protein of the synapse, 43kD)
- kctd13 (potassium channel tetramerization domain containing 13)
- dlg4b (discs large MAGUK scaffold protein 4b)

Set: synaptic signaling
